Organism: Homo sapiens
Source: CellMarker 2.0
Tissue: Pancreas
Condition: normal

Marker genes (9):
- CD3E (CD3 epsilon subunit of T-cell receptor complex): experiment (PMID 34702715)
- TCF7 (transcription factor 7): experiment (PMID 33741532)
- CD3G (CD3 gamma subunit of T-cell receptor complex): experiment (PMID 33741532)
- CD8A (CD8 subunit alpha): reported as CD8; experiment (PMID 34702715)
- CD4 (CD4 molecule): experiment (PMID 34702715)
- CD247 (CD247 molecule): experiment (PMID 33212097)
- CD3: experiment (PMID 34702715)
- CD69 (CD69 molecule): review (PMID 30910956)
- IL7R (interleukin 7 receptor): experiment (PMID 33212097)

Cell type: T cell, Pancreas
Cell Ontology: CL:0000084
Papers: Risk variants disrupting enhancers of TH1 and TREG cells in type 0 diabetes. Proceedings of the National Academy of Sciences of the United States of America 2019 (PMID 30910956) | Single-Nucleus and In Situ RNA-Sequencing Reveal Cell Topographies in the Human Pancreas. Gastroenterology 2020 (PMID 33212097) | TCF7 is not essential for glucose homeostasis in mice. Molecular metabolism 2021 (PMID 33741532) | Single-cell sequencing unveils distinct immune microenvironments with CCR6-CCL20 crosstalk in human chronic pancreatitis. Gut 2021 (PMID 34702715)
